Disease: asthma, nasal polyps, and aspirin intolerance
Species: Homo sapiens
Database: Rat Genome Database disease ontology annotations
Description: A respiratory system disease characterized by asthma, aspirin-induced bronchoconstriction, and nasal polyps.
Identifier: DOID:0111579
Synonyms: ASA Triad
Parent terms: is a aspirin-induced respiratory disease; is a Nasal Polyps
Evidence codes: EXP inferred from experiment; IAGP association of genotype and phenotype; IEP expression pattern

Genes annotated directly (4):
- TBX21 (T-box transcription factor 21): EXP from CTD; IAGP from ClinVar PMID:25741868 | susceptibility, IAGP from OMIM
- NOS2 (nitric oxide synthase 2): IEP PMID:12030579
- LTC4S (leukotriene C4 synthase): IAGP from ClinVar PMID:25741868
- PTGER2 (prostaglandin E receptor 2): EXP from CTD | susceptibility, IAGP from OMIM
